# nerve

Organism: Homo sapiens
Source: Harmonizome dataset GeneRIF Biological Term Annotations
Set type: biological term
Association: gene-biological term associations from literature-supported statements describing functions of genes
Measurement: association by literature curation

Any of the filamentous bands of nervous tissue that connect parts of the nervous system with the other organs, conduct nervous impulses, and are made up of axons and dendrites together with protective and supportive structures. (BRENDA Tissue and Enzyme Source Ontology, BTO_0000925)

Genes (310):
MAP2K2, P2RX3, NTF4, NCMAP, OTX2, DYRK1A, HIF1A, MMP9, SOX10, SEMA3A, PLAUR, MBP, VCP, IDH1, AGTR2, HTR1A, SERPINE1, HSD3B2, S100A1, MIR30D, RTN4R, NES, IGF1R, PTN, PRUNE2,
ADRB2, ATOH1, CDH1, MC1R, L1CAM, KCNQ2, CDKN2B-AS1, MIR181A2, NRG1, MIR204, TSTD1, CYP26C1, VGF, DYSF, HRH3, TRADD, PRX, NTF3, ADCYAP1, VIP, CCN3, NGF, ITGB1, GHRL, CHD7,
KCNA1, WFS1, UCP2, GJB1, MAG, DROSHA, FGD4, BIRC5, TUBB3, UHMK1, LEP, PTGER1, NF1, AQP1, CXCL12, TRPV1, ZEB2, TRPV2, PON1, BCL2L1, HMOX1, P2RX7, ENO2, CDKN2B, SOD1,
EZH2, PDGFRA, CALB2, IL6, ABCA1, NRTN, PLP1, MMP8, OCM, SCN11A, CXCR6, ADRA1A, EFNA2, CALCA, DRD2, CHMP2B, GAL, UCHL1, PTGS2, CDK4, LGI4, AKT1, BDKRB2, CYP1B1, NGB,
KCNN3, IL18, CX3CR1, CCNA1, MAP2K1, FGF2, LITAF, MUC16, OTOF, ACIN1, NOTCH1, TGFBR1, CNR2, CFTR, NAB2, PENK, ITPR3, PTGDS, APOE, NPY, KIT, SUZ12, AGO2, NRAS, CTBP2,
SCN9A, GSTM1, RELN, PTEN, CARTPT, SCN2B, APP, A2M, CACNA1A, NTRK2, NTRK1, SNCA, CXCR4, ACHE, TGFB1, EPO, TARDBP, CD99, AKR1C1, CD44, STAT6, ANK3, AGT, STC1, IFRD1,
ATP1A3, HRK, DYNC1H1, TRAF6, ADORA2A, OXT, GSTT1, GAB1, KCNA2, ESR1, BACE1, TLR4, ASIC3, FSHR, MFN2, CALCRL, PVALB, ABCB1, SLC38A8, TRPC1, KITLG, P2RY1, NRP2, NGFR, TRPM8,
VEGFA, SOX2, MC4R, BDNF, DHH, BAX, GFRA2, CDKN2A, IL10, SGCD, AQP4, AIF1, CHRM1, HCRT, EPHA4, SKP2, GREM1, BAK1, ELN, HESX1, TTR, TRPA1, CCND1, SYN1, TERT,
GAP43, SHH, CYP26A1, NOS1, PRPH, ATOH7, GRIA2, BEX3, MBL2, CNR1, EGR2, OPHN1, MMP13, PAX2, GJB2, NINJ1, AKR1C3, SCN10A, SELE, TLR1, CD34, MIR21, BRAF, OFD1, PDE4A,
TGFB2, PIK3CA, OPA1, DDX5, SRF, LMNA, SEMA3C, FABP7, ITGA9, KRAS, IFNG, RET, AIRE, GJA1, TP53, SH3TC2, PYGM, ERBB2, P2RX1, PTCH1, THBD, BCL2, NEFL, BNIP3, MIP,
HSF1, NOTCH3, MPZ, LEPR, SOX9, CHL1, SEMA3F, MAPT, KIF21A, EGFR, CDC42, GDNF, SLC5A7, CLDN11, PDE11A, FOXM1, PMP22, MAPK1, BMP2, ARHGDIB, NTRK3, IL5, TUBA8, IDH2, MIR29C,
KCNJ11, CACNA2D1, TAC1, MUSK, ANOS1, AKR1C2, TNFSF10, PDPN, MAGEE1, MYOC, IL2, GCG, SQSTM1, ADAM10, IL31RA, CSF3, NFKB1, F2RL1, CACNG2, KPNB1, EED, CCN5, RALA, HSPB1, CRP,
FGFR2, KIF14, CX3CL1, TH, CNTF, PPT1, SERPINF1, FGFR1, NF2, CNTNAP2
